Organism: Mus musculus
Source: miEAA, NPInter mature

microRNAs (15):
- mmu-miR-185-5p
- mmu-miR-1968-5p
- mmu-miR-1a-3p
- mmu-miR-206-3p
- mmu-miR-224-5p
- mmu-miR-296-3p
- mmu-miR-30c-1-3p
- mmu-miR-30c-2-3p
- mmu-miR-33-3p
- mmu-miR-3473a
- mmu-miR-470-3p
- mmu-miR-671-3p
- mmu-miR-705
- mmu-miR-763
- mmu-miR-882

microRNA set: Rcl1
